Organism: Xenopus tropicalis
Source: Xenbase phenotype annotations

Genes whose perturbation gives this phenotype (1):
- ddx3x (DEAD-box helicase 3 X-linked): mRNA injection PMID:33318149

Phenotype: increased size of the neural crest
An increase in the size of the neural crest.
Identifier: XPO:0129547
Synonyms: enlarged neural crest
